Map3k5
Mus musculus, miEAA, miRTarBase mature

microRNAs (3):
mmu-miR-17-5p, mmu-miR-301b-3p, mmu-miR-30e-5p
